Organism: Homo sapiens
Source: Enrichr library BioPlex 2017
Set type: proteins that physically interact with the named protein or belong to its complex
Resource: http://bioplex.hms.harvard.edu/

Genes (11):
BTAF1, XPR1, RHOT1, MYO19, WDFY3, ATP2B2, FKRP, SGPP1, UBC, SARM1, MRPL20

Set: RHOT2
